# stearate biosynthesis

Organism: Saccharomyces cerevisiae
Source: YeastCyc, ConsensusPathDB

Genes (1):
FAS1
